microRNA set: mir-1249
Species: Rattus norvegicus
Database: miEAA, miRBase Family precursor

microRNAs (1):
- rno-mir-1249
